Relations of Homo sapiens ASTN1 in MSigDB transcription factor motif sets, through Pathway Commons

ASTN1 has its expression controlled by ESR1; FOXM1; FOXO1; FOXO3; LEF1; MAZ; SP1; SPI1; STAT6; TCF12; TFAP2A; ZEB1.